Gene set: cerebellar liponeurocytoma
Species: Homo sapiens
Database: Harmonizome dataset DISEASES Text-mining Gene-Disease Association Evidence Scores
Set type: disease
Association: gene-disease associations from automated text-mining of biomedical literature
Measurement: association by text-mining

Genes (11):
ATOH1 NEUROG1 SYP FABP4 ENO2 GFAP MIB1 SAG MAP2 CHGA TP53
